microRNA set: TP53 regulates transcription of several additional cell death genes whose specific roles in p53-dependent apoptosis remain uncertain
Species: Homo sapiens
Database: miEAA, miRPathDB Reactome mature

microRNAs (2):
- hsa-miR-34a-5p
- hsa-miR-4677-3p
